Organism: Mus musculus
Source: DIANA-TarBase v9

Targets supported by HITS-CLIP (3):
- Psmd14 (proteasome (prosome, macropain) 26S subunit, non-ATPase, 14)
- Slk (STE20-like kinase)
- Smc2 (structural maintenance of chromosomes 2)

microRNA: mmu-miR-7652-5p
